Organism: Rattus norvegicus
Source: Gene Ontology annotations
Aspect: biological process
Evidence codes: IBA biological aspect of ancestor; IDA direct assay; IEA electronic annotation; ISO sequence orthology; ISS sequence or structural similarity

Genes annotated directly (4):
- Impdh1 (inosine monophosphate dehydrogenase 1): involved in, IBA
- Impdh2 (inosine monophosphate dehydrogenase 2): involved in, ISS; IBA; ISO
- Nme1 (NME/NM23 nucleoside diphosphate kinase 1): involved in, IDA PMID:11139339; IEA
- Nme2 (NME/NM23 nucleoside diphosphate kinase 2): involved in, IDA PMID:1316151; IDA PMID:8142475; IEA; ISO

Genes annotated directly: involved in, IEA (6):
- ENSRNOG00000062879
- Nme3 (NME/NM23 nucleoside diphosphate kinase 3)
- Nme4 (NME/NM23 nucleoside diphosphate kinase 4)
- Nme5 (NME/NM23 family member 5)
- Nme6 (NME/NM23 nucleoside diphosphate kinase 6)
- Nme7 (NME/NM23 family member 7)

GO term: GTP biosynthetic process
The chemical reactions and pathways resulting in the formation of GTP, guanosine triphosphate.
Identifier: GO:0006183
Synonyms: GTP anabolism; GTP biosynthesis; GTP formation; GTP synthesis
Parent terms: is a nucleoside triphosphate biosynthetic process; is a purine ribonucleotide biosynthetic process; is a purine ribonucleoside triphosphate biosynthetic process; is a GTP metabolic process
